Gene set: PMC6260860 F3
Species: Homo sapiens
Database: Enrichr library PFOCR Pathways 2023
Study: PMC6260860
Set type: genes read from a pathway figure of a published paper
Resource: https://pfocr.wikipathways.org/

Genes (11):
- ACE (angiotensin I converting enzyme)
- CS (citrate synthase)
- GAPDH (glyceraldehyde-3-phosphate dehydrogenase)
- GAPDH-PS15
- MET (MET proto-oncogene, receptor tyrosine kinase)
- MTHFR (methylenetetrahydrofolate reductase)
- PC (pyruvate carboxylase)
- PCX
- PTS (6-pyruvoyltetrahydropterin synthase)
- RPE (ribulose-5-phosphate-3-epimerase)
- TKT (transketolase)
